# Jaundice

Organism: Rattus norvegicus
Source: Rat Genome Database disease ontology annotations
Evidence codes: IAGP association of genotype and phenotype; IEP expression pattern; ISO sequence orthology

A clinical manifestation of HYPERBILIRUBINEMIA, characterized by the yellowish staining of the SKIN; MUCOUS MEMBRANE; and SCLERA. Clinical jaundice usually is a sign of LIVER dysfunction.

Genes annotated directly (49):
- Shank1 (SH3 and multiple ankyrin repeat domains 1): ISO from ClinVar
- Asl (argininosuccinate lyase): ISO from ClinVar PMID:11747432
- G6pd (glucose-6-phosphate dehydrogenase): ISO from ClinVar PMID:10571945
- Hbb-b1 (hemoglobin, beta adult major chain): ISO PMID:10870887
- Slc26a3 (solute carrier family 26 member 3): ISO from ClinVar PMID:19861545
- Atp7b (ATPase copper transporting beta): ISO from ClinVar PMID:22484412
- Reln (reelin): ISO from ClinVar PMID:28492532
- Ugt1a1 (UDP glucuronosyltransferase family 1 member A1): IAGP PMID:20323028 | treatment, ISO PMID:19585550
- Adipoq (adiponectin, C1Q and collagen domain containing): ISO PMID:21356120
- Hcfc1 (host cell factor C1): ISO from ClinVar PMID:24011988
- Sin3a (SIN3 transcription regulator family member A): ISO from ClinVar
- Tbck (TBC1 domain containing kinase): ISO from ClinVar PMID:25741868
- Mast3 (microtubule associated serine/threonine kinase 3): ISO from ClinVar PMID:25741868
- Rbp4 (retinol binding protein 4): disease progression, ISO PMID:21484122
- Notch2 (notch receptor 2): ISO from ClinVar PMID:25741868
- Slc45a2 (solute carrier family 45, member 2): ISO from ClinVar PMID:25741868
- Icam1 (intercellular adhesion molecule 1): IEP PMID:19034056
- Cyp1a2 (cytochrome P450, family 1, subfamily a, polypeptide 2): IEP PMID:18442205; IEP PMID:8502229
- Gch1 (GTP cyclohydrolase 1): ISO from ClinVar PMID:23660475
- Ugt1a1<j>: IAGP PMID:20323028
- Adamts13 (ADAM metallopeptidase with thrombospondin type 1 motif, 13): ISO from ClinVar PMID:21676167
- Abcb4 (ATP binding cassette subfamily B member 4): ISO from ClinVar PMID:25741868
- Usp53 (ubiquitin specific peptidase 53): ISO from ClinVar PMID:25741868
- Cyp1a1 (cytochrome P450, family 1, subfamily a, polypeptide 1): IEP PMID:8502229
- Cacna1d (calcium voltage-gated channel subunit alpha1 D): ISO from ClinVar PMID:25741868
- Fcsk (fucose kinase): ISO from ClinVar PMID:25741868
- Invs (inversin): ISO PMID:10421642
- Lrba (LPS responsive beige-like anchor protein): ISO from ClinVar PMID:25741868
- Arid1a (AT-rich interaction domain 1A): ISO from ClinVar PMID:25168959
- Cplane1 (ciliogenesis and planar polarity effector complex subunit 1): ISO from ClinVar PMID:25741868
- Hfe (homeostatic iron regulator): ISO from ClinVar PMID:25741868
- Akr1d1 (aldo-keto reductase family 1, member D1): ISO from ClinVar PMID:25741868
- Abcb11 (ATP binding cassette subfamily B member 11): ISO from ClinVar PMID:16199547
- Rab27a (RAB27A, member RAS oncogene family): ISO from ClinVar PMID:22475297
- Piezo1 (piezo-type mechanosensitive ion channel component 1): ISO from ClinVar PMID:25741868
- Col1a1 (collagen type I alpha 1 chain): ISO from ClinVar PMID:17078022
- Ccl25 (C-C motif chemokine ligand 25): IEP PMID:18592157
- Atp8b1 (ATPase phospholipid transporting 8B1): ISO from ClinVar PMID:25741868
- Clcn5 (Cl-/H+ antiporter 5): ISO from ClinVar PMID:15895257
- Chd2 (chromodomain helicase DNA binding protein 2): ISO from ClinVar PMID:25741868
- Nbas (NBAS subunit of NRZ tethering complex): ISO from ClinVar PMID:25741868
- Nf1 (neurofibromin 1): ISO from ClinVar PMID:17576681
- Unc80 (unc-80 subunit of NALCN channel complex): ISO from ClinVar
- Gys2 (glycogen synthase 2): ISO from ClinVar PMID:16199547
- Pogz (pogo transposable element derived with ZNF domain): ISO from ClinVar PMID:25741868
- Slc25a13 (solute carrier family 25 member 13): ISO from ClinVar PMID:10369257
- Galt (galactose-1-phosphate uridylyltransferase): ISO from ClinVar PMID:10070616
- Ext1 (exostosin glycosyltransferase 1): ISO from ClinVar PMID:25741868
- Fech (ferrochelatase): ISO from ClinVar PMID:11753383

Further genes annotated to more specific terms (31):
- Ucp2 (uncoupling protein 2)
- Tbx1 (T-box transcription factor 1)
- Slc7a7 (solute carrier family 7 member 7)
- Adm (adrenomedullin)
- Pcna (proliferating cell nuclear antigen)
- Blvra (biliverdin reductase A)
- Dhodh (dihydroorotate dehydrogenase)
- Hmgb1 (high mobility group box 1)
- Klf1 (KLF transcription factor 1)
- Slc4a1 (solute carrier family 4 member 1 (Diego blood group))
- Gpt (glutamic--pyruvic transaminase)
- Ccl2 (C-C motif chemokine ligand 2)
- Ank1 (ankyrin 1)
- Lbp (lipopolysaccharide binding protein)
- Szt2 (SZT2 subunit of KICSTOR complex)
- Sptb (spectrin, beta, erythrocytic)
- Tlr2 (toll-like receptor 2)
- Alb (albumin)
- Fbn1 (fibrillin 1)
- Cfh (complement factor H)
- Cd14 (CD14 molecule)
- Epb42 (erythrocyte membrane protein band 4.2)
- Hmbs (hydroxymethylbilane synthase)
- Add2 (adducin 2)
- Gpi (glucose-6-phosphate isomerase)
- Cad (carbamoyl-phosphate synthetase 2, aspartate transcarbamylase, and dihydroorotase)
- Umps (uridine monophosphate synthetase)
- Vps33b (VPS33B, late endosome and lysosome associated)
- Spta1 (spectrin, alpha, erythrocytic 1)
- Rnf213 (ring finger protein 213)
- Irf5 (interferon regulatory factor 5)

Identifier: DOID:9004898
Synonyms: Hemolytic Jaundice; Hemolytic Jaundices; Icterus
Parent terms: is a bilirubin metabolic disorder; is a Skin Manifestations
Child terms with annotated genes: arthrogryposis, renal dysfunction, and cholestasis 1 (2); obstructive jaundice (29); Hyperbiliverdinemia (1)
